Organism: Nakaseomyces glabratus CBS 138
Source: Gene Ontology annotations
Aspect: molecular function
Evidence codes: IDA direct assay; IEA electronic annotation

Genes annotated directly (2):
- SNF2 (SWI/SNF catalytic subunit SNF2): enables, IDA PMID:35413952
- RTT106 (Rtt106p): enables, IDA PMID:35413952

Genes annotated directly: contributes to, IEA (5):
- CAGL0M01408g
- CAGL0M09559g
- CAGL0C03135g
- CAGL0H02805g
- CAGL0L12188g

Genes annotated directly: enables, IEA (4):
- CAGL0F05797g
- CAGL0K06325g
- CAGL0J08250g
- CAGL0K08932g

Further genes annotated to more specific terms (36):
- AMT1
- AP1
- CAGL0A02695g
- CAGL0A03498g
- CAGL0B03553g
- CAGL0D01012g
- CAGL0F02079g
- CAGL0F02167g
- CAGL0F04939g
- CAGL0F06237g
- CAGL0F07733g
- CAGL0F08151g
- CAGL0G06666g
- CAGL0G08129g
- CAGL0I03586g
- CAGL0I06688g
- CAGL0J05500g
- CAGL0J09878g
- CAGL0J11792g
- CAGL0K12628g
- CAGL0L13002g
- CAGL0M01980g
- CAGL0M05159g
- CBF1 (Cbf1p)
- CBF3D
- CEP3 (Cep3p)
- CTF13 (Ctf13p)
- MCM1 (MCM1)
- MSH2 (mismatch repair ATPase MSH2)
- NDC10
- PDC2 (Pdc2p)
- RLM1 (Rlm1p)
- SKN7 (kinase-regulated stress-responsive transcription factor SKN7)
- SWI6 (transcriptional regulator SWI6)
- TBF1 (Tbf1p)
- THI3 (branched-chain-2-oxoacid decarboxylase THI3)

GO term: double-stranded DNA binding
Binding to double-stranded DNA.
Identifier: GO:0003690
Synonyms: dsDNA binding
Parent terms: is a DNA binding
Child terms with annotated genes: double-stranded telomeric DNA binding (1); mismatched DNA binding (10); ATP-dependent topological DNA co-entrapment activity (2); sequence-specific double-stranded DNA binding (25)
